Organism: Danio rerio
Source: FishEnrichr library Phenotype GeneRIF Predicted zscore
Set type: genes predicted for the term from their co-expression with genes already linked to it

Genes (75):
actc2, nxph1, robo2, ppp2r3a, nkx2-5, mef2ca, wnk1b, eno2, oxt, gapdh, pgk1, myo1ea, tbx5a, hspb11, glra1, en2a, mcamb, zbtb4, ccdc136b, map1b, mylk3, gap43, gpib, dmrta2, mtbl,
sptan1, fus, park7, hspb7, ahr2, cacng2a, cplx2a, vegfaa, kif3a, bhlhe22, dmxl2, pvalb7, slc1a2b, slc4a4a, slc17a7a, gja1b, mlc1, slc4a3, macf1a, vdac2, myo18aa, popdc2, gas6, fxyd3, nppa,
foxo4, npy, rnf207b, tnnt2a, chd5, mustn1b, mbpa, appb, ndrg4, nppb, zeb1b, lrrc39, styxl2, kank2, clstn1, cmlc1, cntn1b, snap25a, gsk3ba, kcnh6a, bmp10, msrb3, il6st, s100b, dtnba

Gene set: peptidase activity
